# guanidinobutyrase activity

Organism: Schizosaccharomyces pombe
Source: Gene Ontology annotations
Aspect: molecular function
Evidence codes: IBA biological aspect of ancestor

Catalysis of the reaction: 4-guanidinobutanoate + H2O = 4-aminobutanoate + urea.

Genes annotated directly (1):
- SPOM_SPBC8E4.03 (agmatinase 2): enables, IBA

Identifier: GO:0047971
Parent terms: is a hydrolase activity, acting on carbon-nitrogen (but not peptide) bonds, in linear amidines
